manchette
Macaca mulatta, Gene Ontology annotations

A tubular array of microtubules that extends from the perinuclear ring surrounding the spermatid nucleus to the flagellar axoneme. The manchette may also contain F-actin filaments.

Identifier: GO:0002177
Parent terms: is a cellular anatomical structure; part of microtubule cytoskeleton
Aspect: cellular component
Evidence codes: IBA biological aspect of ancestor; IEA electronic annotation

Genes annotated directly (5):
- SPMIP6 (sperm microtubule inner protein 6): is active in, IBA | located in, IEA
- MEIG1 (meiosis/spermiogenesis associated 1): is active in, IBA
- SPEF2 (sperm flagellar 2): is active in, IBA
- ODF1 (outer dense fiber of sperm tails 1): is active in, IBA
- LOC107000561 (RIMS-binding protein 3A): colocalizes with, IBA; IEA

Genes annotated directly: located in, IEA (11):
CCDC181, CCDC42, CFAP221, DNAI1, IFT20, LZTFL1, PPP1R42, SNAPIN, SPAG17, STK33, STRBP
